GO term: positive regulation of B cell receptor signaling pathway
Species: Rattus norvegicus
Database: Gene Ontology annotations
Description: Any process that activates or increases the frequency, rate or extent of signaling pathways initiated by the cross-linking of an antigen receptor on a B cell.
Identifier: GO:0050861
Synonyms: positive regulation of B cell receptor signalling pathway; positive regulation of B lymphocyte receptor signaling pathway; positive regulation of B lymphocyte receptor signalling pathway; positive regulation of B-cell receptor signaling pathway; positive regulation of B-cell receptor signalling pathway; positive regulation of B-lymphocyte receptor signaling pathway
Parent terms: is a regulation of B cell receptor signaling pathway; is a positive regulation of antigen receptor-mediated signaling pathway
Regulates: positively regulates B cell receptor signaling pathway
Aspect: biological process
Evidence codes: IEA electronic annotation; ISO sequence orthology; ISS sequence or structural similarity

Genes annotated directly (9):
- Stap1 (signal transducing adaptor family member 1): involved in, ISO
- Prkch (protein kinase C, eta): involved in, ISS; IEA; ISO
- Cd81 (Cd81 molecule): involved in, ISS; ISO
- Mir19a (microRNA 19a): involved in, ISO
- Nfam1 (NFAT activating protein with ITAM motif 1): involved in, IEA
- Mir18a (microRNA 18a): involved in, ISO
- Cmtm3 (CKLF-like MARVEL transmembrane domain containing 3): acts upstream of or within, ISO
- Slc39a10 (solute carrier family 39 member 10): acts upstream of or within, ISO
- Foxp1 (forkhead box P1): involved in, IEA; ISO
